normal growth on bleomycin
Schizosaccharomyces pombe, PomBase single-locus phenotype annotations

A phenotype in which vegetative cell population growth is normal (i.e. indistinguishable from wild type) in a medium containing bleomycin.

Identifier: FYPO:0003906
Synonyms: normal cell population growth in presence of bleomycin; normal cell population growth on bleomycin; normal vegetative cell population growth on bleomycin
Parent terms: is a normal vegetative cell population growth

Genes whose perturbation gives this phenotype (28):
- sgf11 (SAGA complex deubiquitinating submodule subunit Sgf11): sgf11-R85A (amino_acid_mutation, Not assayed or wild type, cell growth assay) PMID:38718864; sgf11-Q64* (partial_amino_acid_deletion, Not assayed or wild type, cell growth assay) PMID:38718864; sgf11delta (deletion, cell growth assay) PMID:38718864
- exo1 (exonuclease I Exo1): exo1delta (deletion, cell growth assay) PMID:27729451
- fml1 (ATP-dependent 3' to 5' DNA helicase): fml1delta (deletion, cell growth assay) PMID:32541066
- ctp1 (CtIP family endonuclease): ctp1-SP1/SP2 (amino_acid_mutation, Not assayed or wild type, cell growth assay) PMID:18378696; ctp1-SQ/TQ (amino_acid_mutation, Not assayed or wild type, cell growth assay) PMID:18378696; ctp1-SQ/TQ/SP1/SP2 (amino_acid_mutation, Not assayed or wild type, cell growth assay) PMID:18378696
- htb1 (histone H2B Htb1): htb1-P102L (amino_acid_mutation, Not assayed or wild type, cell growth assay) PMID:40402811; htb1-P102L (amino_acid_mutation, Not assayed or wild type, cell growth assay) PMID:38718864; htb1-P102I (amino_acid_mutation, Not assayed or wild type, cell growth assay) PMID:40402811; 9 more
- cdc24 (DNA replication protein Cdc24): cdc24-ts (amino_acid_mutation, Not assayed or wild type, cell growth assay) PMID:27729451
- hht2 (histone H3 h3.2): hht2-H113D (amino_acid_mutation, Knockdown, cell growth assay) PMID:31584934
- cdm1 (DNA polymerase delta subunit Cdm1): cdm1delta (deletion, cell growth assay) PMID:9799358
- pds5 (sister chromatid cohesion factor Pds5): pds5-1 (disruption, Not assayed or wild type, cell growth assay) PMID:11598020
- nht1 (Ino80 complex HMG box subunit Nht1): nht1delta (deletion, cell growth assay) PMID:19933844
- SPOM_SPBC887.17 (transmembrane transporter): SPBC887.17delta (deletion, cell growth assay) PMID:40402811
- lig4 (DNA repair ligase Lig4): lig4delta (deletion, cell growth assay) PMID:11226171
- pst1 (Clr6 I prime and Rpd3L histone deacetylase complex subunit Pst1): pst1-2 (unknown, Not assayed or wild type, cell growth assay) PMID:17450151
- pku70 (Ku domain protein Pku70): pku70delta (deletion, cell growth assay) PMID:11226171
- chk1 (protein kinase Chk1): chk1-T323A (amino_acid_mutation, Not assayed or wild type, cell growth assay) PMID:11553781; chk1-S494A (amino_acid_mutation, Not assayed or wild type, cell growth assay) PMID:11553781; chk1-S367A (amino_acid_mutation, Not assayed or wild type, cell growth assay) PMID:11553781; 2 more
- pin1 (peptidyl-prolyl cis-trans isomerase Pin1): pin1delta (deletion, cell growth assay) PMID:11707530
- pcf1 (histone H3-H4 chaperone, CAF assembly factor (CAF-1) complex subunit A Pcf1): pcf1delta (deletion, cell growth assay) PMID:31584934
- dsk1 (SR protein-specific kinase Dsk1): dsk1delta (deletion, cell growth assay) PMID:39789818
- nup131 (nucleoporin, WD repeat Nup131): nup131delta (deletion, cell growth assay) PMID:33159083
- crb2 (DNA repair protein): crb2delta (deletion, cell growth assay) PMID:22095079
- dna2 (DNA replication endonuclease-helicase Dna2): dna2-C2 (amino_acid_mutation, Not assayed or wild type, cell growth assay) PMID:15485922
- gcn5 (SAGA complex histone acetyltransferase catalytic subunit Gcn5): gcn5delta (deletion, cell growth assay) PMID:38718864
- rad26 (ATR checkpoint kinase regulatory subunit Rad26): rad26-F18A-DEE15,24A-KKRK203-206AAAA (amino_acid_mutation, Not assayed or wild type, cell growth assay) PMID:41729970; rad26-delta30-KKRK203-206AAAA (amino_acid_deletion_and_mutation, Not assayed or wild type, cell growth assay) PMID:41729970; rad26-F18A,DEE15A,DEE24A (amino_acid_mutation, Not assayed or wild type, cell growth assay) PMID:41729970; 2 more
- png2 (chromatin modification family protein Png2): png2delta (deletion, cell growth assay) PMID:17450151
- fml2 (ATP-dependent 3'-5'-directionality DNA helicase fml2): fml2delta (deletion, cell growth assay) PMID:32541066
- nup132 (nucleoporin, WD repeat Nup132): nup132delta (deletion, cell growth assay) PMID:33159083
- cdc20 (DNA polymerase epsilon catalytic subunit Cdc20): cdc20-D276A,E278A (amino_acid_mutation, Not assayed or wild type, cell growth assay) PMID:34228709
- bdf1 (Swr1 complex bromodomain subunit Bdf1): bdf1delta (deletion, cell growth assay) PMID:22095079
